tibial hemimelia
Homo sapiens, GenCC gene-disease validity submissions

Identifier: MONDO:0010144

Genes (1):
- GLI3 (GLI family zinc finger 3): supportive (autosomal dominant, Orphanet) PMID:26791356
